Organism: Homo sapiens
Source: Harmonizome dataset CCLE Cell Line Gene Expression Profiles
Set type: cell line
Association: gene-cell line associations by differential expression of gene across cell lines
Measurement: gene expression by microarray

High expression (538):
LSAMP KHDRBS2 FSIP2 MEGF11 DAZL RPS6KC1 ACVR1C GNG4 LHFPL4 UPF3B FAM161A ZNF407 INPPL1 DCAF4L1 GUSBP1 MMP26 RMST RBFOX1 SRCIN1 CCDC181 LRCH2 JHY COPG2 USP13 THOC2
ALG13 LOC100128554 SCN2A XCL1 PGAM2 DLX6 CATSPERT RAB3IP TMEM14A GABRB3 ERO1B HOXB4 NKAP PAK3 GUCY1B2 LOC100505920 TAFA1 LOC100130700 CSMD3 LINC00290 MS4A8 LOC145837 MYO3A FLVCR1-DT KIF5C
MCF2L2 CACNA1A LINC00467 DYNC1I1 APBB2 PUS3 SYT1 TAS2R10 SNHG14 GRIA2 KLHL41 TAAR1 ARF2P IMMP1L ZNF518B RCAN3 TAS2R8 NKAIN2 STEEP1 CHM SLC25A53 KCNMB2 DCLK1 CEP41 LOH12CR2
PEX5L ESPL1 DISP1 RAPGEF4 SLC25A5-AS1 DEUP1 SP8 ANKRD45 BAZ2B ZNF669 CXXC4 TSHZ1 SLC2A13 NOS1AP PTGR3 MCF2L-AS1 DGKB IPO9 LOC100129617 PKIB LINC00339 IFT57 KIAA0232 KCNH5 POPDC1-AS1
GRK4 TOPBP1 SPOCK3 EPHA8 CRB1 GAD2 ABLIM2 FUT9 ROBO1 FAN1 VEZF1 HOXB5 CCKBR DNAH14 TMSB15B SERGEF UNC5A ATG4A TIGD3 SCN3A MNS1 ST18 CSRNP3 RABIF DBR1
RBP1 LNP1 ZNF124 RADX NALF1 TMEM196 KCNA1 HMGCLL1 PPFIA2 NOL4 ZNF639 FAM222A MXD4 SV2B BDP1 LINC01148 PABPC5 FANCL PCDHB9 PHTF2 PACRGL LOC283588 LINGO2 NLGN1 EIF1AX
LOC554206 HEPACAM2 RBM41 STYK1 MCTP2 KIF1A LCT DCX LOC100507353 NRXN1 RAD1 BTF3L4 MATCAP2 CDIN1 MAP7D2 LMO3 POU6F1 DACH2 PLEKHG4B TAFA2 SLC35D3 SLC36A4 MEAF6 GRIP1 NAXE
LOC284648 MTURN CEP112 FBXO45 DNALI1 PLD5 SLC38A11 SIX6 LCN15 GALR1 HDAC9 KCTD16 KLHDC10 MAP3K13 ABCC8 FXR1 VWDE ARL6 CD47 ETV1 NIPBL CTNND2 PHF2 NKIRAS2 XKR6
KCND2 SESTD1 MIR7-3HG SNHG20 LINC00261 POU4F2 TENT4A CYYR1 ARHGAP11A AKAIN1 DUSP26 CACNA1C CLCN4 REEP1 SCAMP5 TAFA4 GNGT1 SLITRK6 CNTNAP2 CFAP36 TENM1 ZBED11 KCTD3 C12orf76 PON1
NYAP2 ZNF708 KPNB1 CLSPN ADGRL1 SEMA6D MYEF2 FGF12 TLL1 ELAVL2 DYRK2 OPA1 PCDHB4 ENAH MANEAL CADM2 H1-10 ZNF876P MESP1 MC4R PLEKHM3 ELP4 DLX5 UQCC6 ADGRV1
RAB9B TSLIG3B LOC100506851 NFIB CNTLN CBFA2T2 LHFPL3 LOC100131347 PLAAT1 KCNC1 CCP110 PPDPFL POU6F2 TRMT9B PLN SNTG2 TCEAL8 GALNT8 PFN2 AMN1 NICOL1 UNC79 CPLX1 BEX2 TRIM9
FLJ22184 DDX25 GCA GNAO1 BPTF SMIM8 CDH8 RALYL ISL1 ARX RIMKLA PARP6 RHOXF1 LOC643072 RPS6KL1 GCH1 CDKAL1 FXYD6 TRIM37 GSTA4 FAM227B SCGB1D1 ADAM21 DIRAS2 FBXO11
GPATCH8 WDR17 ZFP62 TBC1D24 RPRM BEX1 IFT80 AGPAT5 MEIOC KLHDC9 CCDC34 PROX1 RRP15 FAM234B RAB39A SETBP1 FZD9 PHOSPHO2 SEPTIN7P2 GABRG1 TMOD2 ZNF138 DHX36 TRPM8 DUSP8
KLHL12 KIF14 ZCCHC18 OR5K1 OTULINL ITIH2 SCN1A ASCL1 DAGLA SCGN ARHGEF9 CAND1 MARCHF6 MDH1B LCORL HTR3A CRTAC1 ABHD1 KLF13 TUSC1 MYRFL AGAP1 SELENOW LOC100506274 OR51E2
RLN2 DOK6 ZC3H12C AUTS2 NAP1L5 ASTN1 ZDHHC17 ADGRL3 NDST4 INSM1 NKX3-2 ARPP19 C2orf15 ZDHHC2 ACTN2 CFAP57 KCNH7 AIRIM BUD13 STAG2 ERICH3 PCF11 DCTN3 IFT122 APOOL
LUC7L3 COX7B CHD7 AKR1A1 USH2A ALYREF MT3 PIK3R3 AGR3 BCOR SERTM1 CRMP1 RUNDC3B BEX4 UBR7 NPPA TOMM20 BORCS5 ATP6V0B SMYD2 MAPT SAXO5 ZNF721 MYT1L TAGLN3
ZSCAN16 PRR15L SPIN4 RPS6KA6 PTPRO ZIC2 RUNDC3A RUVBL1 BEST3 FOXJ3 LOC100505912 CRTAM HTR2C FGF14 FOXA2 KIAA0087 TXLNB AHSG PCNP NDUFB1 FIGN TATDN3 ZBTB41 TSIX RBBP5
CLDN5 GABRA5 RNF187 ATP4B GLDN ZNF684 CAMK1D RO60 ELAVL1 TXNL4A RNF183 NUSAP1 DLX2 CMIP ZNF204P KMT2C KLHL13 NUP62CL TEX9 AARSD1 C1orf226 KLHL29 POU4F1 SEC22A CFHR2
ICA1 ASPNAT EFHC2 SRPK3 B3GALT2 LOC100379224 USP37 KSR2 TSLIG1 PSIP1 SNAPIN C14orf93 UBE2QL1 LOC100506827 MBD5 SOX21 GRIA4 NKX2-2 HES6 YWHAG ZIC5 UBN2 NTS LCMT2 ANGEL2
RLN1 SEPTIN3 MARCHF11 STMN1 MIAT MRPS15 SLC25A29 CSMD1 ZFP69 NEUROD1 FLRT1 CCDC178 NDUFA3 EGFEM1P NDUFA1 IRAK1BP1 HCN3 SPATA17 MICAL2 SYT4 FAM131B L3MBTL4 AGO3 UNC80 NRSN1
PPM1D ESRRG ATP6V0E2 CHODL C1QTNF3 ALDH8A1 COX5A EPHA7 SSMEM1 SCG5 GDPD1 GLS2 POLR2H ZBTB6 CCDC14 TMEM121B TMEM209 TUBA1A LOC100507560 LIN9 PGAP1 SLC18A1 ELOVL4 DISP2 LOC283070
HOXD10 NAP1L3 ADCYAP1 TRPM6 MTMR4 UBE2R2 FAM221A POU2F1 ENOX1 ASPM SEC11C LRP2BP ZNF148

Low expression (850):
HRC, CDHR2, HCST, SCGB1C1, PFKL, OSTC, GABRD, CCIN, GPAA1, PCDH12, CFAP157, SLC6A9, DERL1, C1QA, VTN, MBTPS1, APOBEC3D, ADGRB1, MIB2, SLC1A5, MMRN2, AMFR, GOLGA6L2, OPTC, ITPRID1,
TTLL2, ULBP3, DCDC2B, ZG16, TBX2, C19orf47, DNMT3L, SLC10A3, ZFPL1, GSDMC, ACTRT2, CNN2, ZER1, ECD, TRAM2, HOATZ, CDH16, DCC, ZNF217, GSDMD, STX4, SLC52A2, IL17RC, PGC, FBXO7,
CRACR2A, SLC11A1, EXOC3L4, FGFRL1, TNNT3, RRP12, TMEM59L, SAXO4, ARL8B, GGN, CDKN2A-AS1, TMEM102, LCAT, UBA7, ISG15, CLCN7, GFRA3, YIPF2, NBPF3, TRIML2, IGLV3-19, TNP1, STK17A, DDAH2, FAM151A,
SCAP, SPATA31F1, EHD1, AMZ1, C3orf22, IFITM10, ASGR2, SCRT1, GAB4, ARSA, SMPD2, EEF1D, KHDC3L, GZMB, GAS2L2, AP5Z1, DNAJB1, KLK14, LRRC4, LHX1, CD2BP2, BCAP31, HSF1, IL1RN, STIMATE,
GSG1L, DDX19A, E2F4, ZC3H7B, TMEM150A, RAB1B, EXOSC4, FLJ31356, ZNF837, NFE2, ALDH4A1, GLB1, FAM169BP, MAF1, TMEM259, CXCL17, CHRNA6, MYBPH, HECW1-IT1, RFT1, PPP1R15A, CIMAP1D, PLEC, PHOSPHO1, REST,
RPS6KB2, HTR7, ARFGAP1, SHANK1, TMCO4, GIT1, DHX38, DUSP18, SMOX, GARIN3, PTGIR, NHLRC4, RHBDF1, GJA3, ERGIC3, TCTN3, KLHL18, XIRP1, TNFRSF1B, AMBP, SLC6A7, NDOR1, TRPC4AP, PLEKHA4, ADAMTSL5,
FBXO2, KLHDC7B, CACNA1I, MT4, LOC284379, RELB, ACKR1, NOTCH1, POLDIP2, TMIE, SPRN, NRBP1, KIF25, OGFR, ERLIN1, CREB3L3, ABO, PDCD6IP, SNX33, PPM1F, GLRX3, SEC24C, YIF1B, DENND6B, NR1H2,
CATSPERZ, PRSS30P, RHOD, TLX2, SHARPIN, TPT1-AS1, PPARD, CCDC61, ACTB, SNX3, IGFL2, ABHD4, AAMP, CIB3, IQCF6, LLGL1, RNF215, ZRANB2-AS1, RASGEF1C, PAF1, ADAMTS12, CEACAM3, RXRA, SMO, ROPN1L,
PFDN1, SMC1B, PPP4R1L, TFIP11, QPCTL, MMP25, DRD3, MYO15B, RNASE1, PEG3-AS1, COL26A1, EXTL1, NUCB1, MNMIP1, PPIL2, KCNQ1, ZNF707, ADM2, ACTC1, FADD, FLII, SOCS1, ELL, CLPTM1, MVD,
TDRD5, SCYL1, LTO1, MAPK4, HLA-DOA, CAV3, MMS19, IRAK2, SBNO2, RNH1, LY6G6C, PTK2B, ZDHHC3, ZSWIM8, NPAS1, COMMD6, HPS6, N4BP1, RNF167, UTP14A, NADSYN1, PRAMEF11, MOB1A, FYB2, NPBWR1,
DUOXA1, WFIKKN2, HBG2, RUSF1, TAF6L, TMEM91, CCDC116, PLD2, TRIM54, HLA-DQB2, KRT73, TP53I13, POLR1G, APMAP, RTP3, NAB2, RPL10L, MTM1, CCDC27, GPR183, SLC12A4, DEPDC5, FGF8, MBD3L1, SOCS3,
THUMPD3, GGTLC1, TMEM39A, FLNA, CD248, CST7, SLAMF1, TMEM63A, PLEKHF1, TIMP1, SS18L2, SYT5, ABHD16A, CCDC60, PARP10, SAT2, ZNF497, CD3D, PLEKHO2, EFNA4, CST11, C8G, DNAJB6, MAP4, PLCB3,
TMEM105, PITPNA, ACAN, ENDOV, CTSD, PLCB2, ARSB, GSTP1, CSPG4, TTTY5, IRF3, ZC3H3, SPATA1, COL7A1, SLC5A11, LOC100128374, TMEM239, KANK3, LOC100505658, CEBPE, PDE6G, DDOST, INSL3, SFT2D1, LOC100506558,
QSOX1, MRPL35, TMEM43, VCL, LOC100130100, BAHCC1, CDK7, PSKH2, TNFRSF4, FXYD5, GGT5, GRN, RRP1, CXCR5, RPL8, HARS1, SLC13A2, NTN3, VAV1, ZFP36L1, RRP9, ACADVL, SYCE1, LRRC43, MAG,
ZBTB20-AS1, GCGR, MDGA1, LRRC3, CLEC1B, ITGA5, CALR, SUFU, UCMA, CLEC4F, B4GALT1, SRC, GPR31, FBXL19, CRP, TMED9, ADAM15, LOC100507634, ALS2CL, DUS2, NEURL1, ALAS2, PHAF1, IDO1, RNF135,
ST13, SLC5A8, SLC6A18, HDAC3, DOCK6, CTSW, HMGXB3, TMED1, SNCG, IL17F, LOC286359, GRID2, SLC8B1, POLDIP3, LHX4, GMPPA, CAPN13, OSTM1, EDC4, TRADD, HCN2, LOC100507654, ANGPTL6, KCNQ3, MAPK1,
TIGD5, FAXDC2, PLOD1, NOX1, CPTP, HELZ2, ACY3, STPG3, AHNAK, MICALL1, G6PD, ERF, FBXL9P, TXNDC2, COL23A1, SBSN, LINC02078, WDR46, ZNF75D, RANBP10, SDF2, MAT2B, HIF1AN, DNPEP, COL19A1,
DAPK3, TATDN2, ADGRA1, SLC19A1, DR1, NFKB2, PSG3, CCL18, GPR20, PRSS36, AGRN, SLC5A2, LASP1, ASCL2, PAX8, PGLYRP2, RPN2, NLRP12, GRAP, EIF3D, GLI4, CXCR1, DNAJB12, AGTRAP, CDHR5,
SUMF1, CES2, SERPINA6, ATP6V1C1, TOP3B, MYRF-AS1, IDE, PSKH1, CAPZB, CD300C, TK2, MBOAT7, MPPED1, CNTROB, PRPF6, RPS14, KIF12, CRYBB2, AIFM1, MOB3C, CHMP1A, TRPC5, LINC02905, CTDSP1, KIF16B,
GALNT10, GHRL, TOB2, GZMM, LOC286083, TNFRSF13C, PGBDF, HM13, ANKRD24, LOC171391, CCDC102A, ATP8B3, CYTH4, MVP, SERPINH1, CRYAA, TNFSF14, SLC35A2, TMEM187, CALR3, CCDC42, PHF23, SDF4, OIT3, HOMER3,
MKNK1, SEPTIN2, WDR88, PPP1CA, NEU3, MIR23AHG, FBRS, IGHMBP2, CBR3-AS1, OTUD5, GATB, ZNRF4, SHH, DPEP1, NINJ2, STAR, SERPING1, GPR68, SELPLG, LOC100049716, IL4R, DNAJB8, C4BPB, KY, ACHE,
TMEM222, ALDOA, POM121L12, TGM7, CLEC3A, RBM22, DNASE1, OLFM2, ZDHHC16, VPS35, LINC02912, VPS13D, BCL2L12, BTNL2, IRS4, PCDHGC3, ERGIC1, C16orf89, ERVV-1, HIP1R, WFDC8, GRK2, INPP5K, IFFO2, SPATA25,
SLC34A3, LRP10, SERTAD1, LURAP1, TSSK6, SUPT6H, PCDH1, FER1L4, C22orf23, PRICKLE3, OSBPL5, JOSD2, LDHD, AQP2, RUNX1, LY6K, TBC1D22A, WBP1L, HTRA3, GNE, GDPD3, LINC00307, PLIN3, LRRC27, PACSIN3,
LYPLA2, HDAC10, ILRUN, LINC00112, H3-4, PTGFR, TOM1, FGR, KLC3, SOX18, MRC2, IGHV1-69, OSGIN1, VASP, FBXL6, UFSP1, NOBOX, GJC2, ROM1, ADRM1, PRODH2, POM121L9P, WDR27, NME6, VARS1,
CELSR1, HDAC11, GP9, HPS1, ORAI1, WWP2, SLC35A3, NIP7, GPR137, TUBGCP2, PRAP1, SPDEF, BCKDK, MIR1-1HG, WDFY2, RRAD, MFN2, CDC40, TGFB1, AP1G1, CA5BP1, GBP1P1, UGT3A1, SLX9, SURF4,
PLCD1, TBC1D10B, EVA1B, PLA2G2F, MAP3K6, POFUT2, PDLIM7, ADRA1B, IGHD, FOSL2, GNLY, CHRNA4, ATP1A1, SMURF1, DHRS1, ZNF771, RNF40, GRP, LOC255654, HVCN1, CASTOR1, LINC00313, CNGB1, BCAS4, CIB1,
TEX261, KIF1C, CCDC6, TNFRSF10B, PPY, TVP23C, APOBEC3F, UNC119, BLVRB, ACTN4, CD79A, GPR108, MPDU1, NEUROG2, ISOC2, CST6, RAB42, DCAF13, REC114, EVX1, NAPSA, FUT6, SETD2, CABP4, MS4A15,
SLC16A8, TMEM167B, NRBF2, UPK2, KRT36, ASAP3, SPINK6, PPM1J, PDPN, WDR77, NFKB1, AMER1, KCNH1, EXD3, SMIM21, PRMT7, C14orf119, CSTB, CAMP, BLTP2, PES1, BRSK2, ZDHHC18, MYL12A, OMP,
TNS4, NCOA4, KIF2B, GADD45B, KRT14, CRTC1, WFDC11, IHO1, GCKR, OBP2B, GPC1, HSPA4, GPR153, GNRH2, FGF6, CD7, LCE3D, ASB2, CPSF1, CYP2S1, RAD18, DTX2P1-UPK3BP1-PMS2P11, TBC1D10A, AJUBA, CCDC196,
ALDH16A1, MEI1, VPS26A, UTP4, PLEKHN1, SPATA31E1, ARSI, TP53RK, MIIP, EFCAB14, FOXP3, PEX3, TBL3, LILRP2, LOC100506371, KLF16, TMEM205, CAT, TONSL, SHC1, HMX1, ADAD2, SLC38A7, PIGV, HDAC7,
WDR1, SLC25A1, CALHM5, C6orf58, EXOSC6, LOC283731, BCL10, ZBTB24, RARRES2, AFG1L, ZCCHC9, PITPNM2, RAB35, CTSZ, MAPKAPK2, RANGAP1, ZNF524, LOC100505664, SMARCAL1, LYZL6, LARS2, CA7, DCN, AMN, LINC00092,
UCN, LILRA2, PNO1, TMPRSS2, OVOL1, CCNQ, DALRD3, EMD, IKBKE, SH2D1A, IGHV3-73, COL6A1, TACR1, TMEM92, CCDC9, IL32, IPO11, NUDT21, EOLA2, ACIN1, PDZK1IP1, LOC100506175, DNAH1, SLITRK2, TULP2,
ZDHHC7, SSR4P1, NOTCH4, CLCF1, OSTCP1, ITGAL, SLC22A31, STX5, SS18, CATSPER1, POLD4, CDC37, HSPA9, GRINA, ZNF354C, TAPBP, GANAB, DUSP11, SUN5, NIBAN3, CPNE1, MYO1G, ESYT2, C3orf36, TMBIM1,
COL5A1, TRIM61, VSX1, HADHB, C1QB, FUT2BP, SH3GL1P2, PIEZO1, GPR39, LOC100506870, FCER2, DHX37, MYOM3, MAPKAPK3, ZFYVE1, EVC, ONECUT3, ESPNL, MMP28, MT1G, ZNF865, NOX5, NPAS2, HARS2, DNASE1L2

Gene list: NCIH2081
disease: carcinoma; classic small cell lung cancer (lung primary) (Cell Line Ontology, CLO_0008046)
